detection of calcium ion
Homo sapiens, Gene Ontology annotations

The series of events in which a calcium ion stimulus is received by a cell and converted into a molecular signal.

Identifier: GO:0005513
Synonyms: Ca2+ ion detection; calcium ion detection; calcium ion sensing; detection of Ca2+ ion
Parent terms: is a detection of chemical stimulus; is a response to calcium ion
Aspect: biological process
Evidence codes: IBA biological aspect of ancestor; IDA direct assay; IEA electronic annotation; IMP mutant phenotype; TAS traceable author statement

Genes annotated directly (15):
- ASPH (aspartate beta-hydroxylase): involved in, TAS PMID:22123818
- CALM1 (calmodulin 1): involved in, IMP PMID:23040497; IBA; IEA
- CALM2 (calmodulin 2): involved in, IMP PMID:23040497; IBA; IEA
- CALM3 (calmodulin 3): involved in, IMP PMID:23040497; IBA; IEA
- CALML3 (calmodulin like 3): involved in, IBA
- CASQ2 (calsequestrin 2): involved in, TAS PMID:22123818
- CASR (calcium sensing receptor): involved in, IDA PMID:27434672; TAS PMID:7759551; IBA; IEA
- KCNIP2 (potassium voltage-gated channel interacting protein 2): involved in, TAS PMID:10676964
- KCNMB1 (potassium calcium-activated channel subfamily M regulatory beta subunit 1): involved in, IBA
- KCNMB2 (potassium calcium-activated channel subfamily M regulatory beta subunit 2): involved in, IDA PMID:10692449; IBA
- KCNMB3 (potassium calcium-activated channel subfamily M regulatory beta subunit 3): involved in, IDA PMID:10692449; IBA
- KCNMB4 (potassium calcium-activated channel subfamily M regulatory beta subunit 4): involved in, IDA PMID:10692449; IBA
- RYR2 (ryanodine receptor 2): involved in, IDA PMID:10830164
- STIM1 (stromal interaction molecule 1): involved in, IDA PMID:16005298
- SYT1 (synaptotagmin 1): involved in, TAS PMID:11438518; IEA
